Peroxisome
Homo sapiens, miEAA, KEGG mature

microRNAs (1080):
hsa-miR-5586-3p, hsa-miR-4722-5p, hsa-miR-3127-3p, hsa-miR-548am-3p, hsa-miR-6876-5p, hsa-miR-1293, hsa-miR-6849-5p, hsa-miR-4786-3p, hsa-miR-505-3p, hsa-miR-6499-3p, hsa-miR-490-5p, hsa-miR-619-5p, hsa-miR-6841-3p, hsa-miR-1237-3p, hsa-miR-4421, hsa-miR-6820-3p, hsa-miR-6796-5p, hsa-miR-4277, hsa-miR-548aa, hsa-miR-433-5p, hsa-miR-8060, hsa-miR-4789-3p, hsa-miR-143-5p, hsa-miR-6715b-3p, hsa-miR-3614-5p,
hsa-miR-548ak, hsa-miR-8067, hsa-miR-219a-2-3p, hsa-miR-1208, hsa-miR-6849-3p, hsa-miR-6753-5p, hsa-miR-548bb-3p, hsa-miR-4469, hsa-miR-4752, hsa-miR-7847-3p, hsa-miR-657, hsa-miR-122-5p, hsa-miR-4656, hsa-miR-642a-5p, hsa-miR-367-5p, hsa-miR-548j-3p, hsa-miR-5580-3p, hsa-miR-6764-3p, hsa-miR-615-3p, hsa-miR-3138, hsa-miR-499b-5p, hsa-miR-383-3p, hsa-miR-4659b-5p, hsa-miR-4743-3p, hsa-miR-216a-5p,
hsa-miR-5001-3p, hsa-miR-377-5p, hsa-miR-548ar-5p, hsa-miR-4692, hsa-miR-204-5p, hsa-miR-4657, hsa-miR-4714-3p, hsa-miR-664a-5p, hsa-miR-5007-5p, hsa-miR-3122, hsa-miR-4540, hsa-miR-4706, hsa-miR-3191-5p, hsa-miR-3065-5p, hsa-miR-6720-5p, hsa-miR-5584-3p, hsa-miR-545-5p, hsa-miR-100-5p, hsa-miR-1470, hsa-miR-6879-3p, hsa-miR-31-5p, hsa-miR-6838-3p, hsa-miR-498-5p, hsa-miR-519d-5p, hsa-miR-4266,
hsa-miR-6892-3p, hsa-miR-3133, hsa-miR-4261, hsa-miR-4445-3p, hsa-miR-342-3p, hsa-miR-4685-3p, hsa-miR-324-5p, hsa-miR-6741-3p, hsa-miR-194-5p, hsa-miR-494-3p, hsa-miR-1183, hsa-miR-5683, hsa-miR-6075, hsa-miR-374a-5p, hsa-miR-8485, hsa-miR-4434, hsa-miR-1976, hsa-miR-134-5p, hsa-miR-4477a, hsa-miR-4659b-3p, hsa-miR-5094, hsa-miR-8080, hsa-miR-3184-3p, hsa-miR-185-3p, hsa-miR-548ab,
hsa-miR-548aw, hsa-miR-4674, hsa-miR-4684-3p, hsa-miR-17-5p, hsa-miR-6880-5p, hsa-miR-1205, hsa-miR-4478, hsa-miR-4530, hsa-miR-875-3p, hsa-miR-6854-5p, hsa-miR-4743-5p, hsa-miR-6885-5p, hsa-miR-181d-5p, hsa-miR-6079, hsa-miR-3689d, hsa-miR-6742-5p, hsa-miR-483-5p, hsa-miR-1321, hsa-miR-525-5p, hsa-miR-548a-3p, hsa-miR-548ai, hsa-miR-4503, hsa-miR-6859-5p, hsa-miR-199a-3p, hsa-miR-6871-3p,
hsa-miR-548ay-5p, hsa-miR-548ad-5p, hsa-miR-4317, hsa-miR-4723-3p, hsa-miR-301b-3p, hsa-miR-1236-5p, hsa-miR-889-5p, hsa-miR-302f, hsa-miR-3663-5p, hsa-miR-6872-3p, hsa-miR-6792-5p, hsa-miR-548au-5p, hsa-miR-6799-5p, hsa-miR-1224-3p, hsa-miR-8083, hsa-miR-4735-5p, hsa-miR-4756-3p, hsa-miR-519c-3p, hsa-miR-2467-3p, hsa-miR-550b-2-5p, hsa-miR-3165, hsa-miR-4678, hsa-miR-4635, hsa-miR-362-3p, hsa-miR-554,
hsa-miR-136-3p, hsa-miR-197-3p, hsa-miR-548am-5p, hsa-miR-328-5p, hsa-miR-4464, hsa-miR-595, hsa-miR-548b-5p, hsa-miR-429, hsa-miR-92a-2-5p, hsa-miR-6829-3p, hsa-miR-6832-3p, hsa-miR-144-3p, hsa-miR-372-5p, hsa-miR-20b-3p, hsa-miR-146a-3p, hsa-miR-3688-3p, hsa-miR-200c-3p, hsa-miR-4768-5p, hsa-miR-1197, hsa-miR-371b-5p, hsa-miR-4298, hsa-miR-32-3p, hsa-miR-548ah-3p, hsa-miR-4433b-5p, hsa-miR-3658,
hsa-miR-3140-5p, hsa-miR-527, hsa-miR-484, hsa-miR-92b-3p, hsa-miR-524-5p, hsa-miR-1285-5p, hsa-miR-892c-3p, hsa-miR-1468-3p, hsa-miR-7152-5p, hsa-miR-548ap-5p, hsa-miR-33a-3p, hsa-miR-600, hsa-miR-4314, hsa-miR-135a-5p, hsa-miR-150-3p, hsa-miR-3126-3p, hsa-miR-330-5p, hsa-miR-4709-3p, hsa-miR-4458, hsa-miR-6724-5p, hsa-miR-4286, hsa-miR-125a-5p, hsa-miR-7-5p, hsa-miR-130b-5p, hsa-miR-128-3p,
hsa-miR-190a-3p, hsa-miR-6870-3p, hsa-miR-5006-3p, hsa-miR-4483, hsa-miR-214-5p, hsa-miR-4280, hsa-miR-6891-3p, hsa-miR-6864-3p, hsa-miR-6131, hsa-miR-452-5p, hsa-miR-7977, hsa-miR-548t-3p, hsa-miR-6515-3p, hsa-miR-4638-5p, hsa-miR-1304-3p, hsa-miR-6501-3p, hsa-miR-548c-3p, hsa-miR-411-5p, hsa-miR-518c-5p, hsa-miR-16-5p, hsa-miR-520c-3p, hsa-miR-10a-5p, hsa-let-7f-5p, hsa-miR-759, hsa-miR-4432,
hsa-miR-4726-3p, hsa-miR-378a-3p, hsa-miR-520f-3p, hsa-miR-222-3p, hsa-miR-644a, hsa-miR-4742-5p, hsa-miR-4748, hsa-miR-450b-5p, hsa-miR-3916, hsa-miR-3144-3p, hsa-miR-885-5p, hsa-miR-297, hsa-miR-4695-5p, hsa-miR-5590-5p, hsa-miR-34a-5p, hsa-miR-548p, hsa-miR-193b-5p, hsa-miR-4524a-3p, hsa-miR-6809-3p, hsa-miR-193b-3p, hsa-miR-4486, hsa-miR-548ac, hsa-miR-6513-5p, hsa-let-7b-5p, hsa-miR-130b-3p,
hsa-miR-4276, hsa-miR-942-3p, hsa-miR-5589-5p, hsa-miR-196a-3p, hsa-miR-5190, hsa-miR-3074-5p, hsa-miR-1306-5p, hsa-miR-221-3p, hsa-miR-3120-3p, hsa-miR-6840-3p, hsa-miR-6072, hsa-miR-3682-5p, hsa-miR-526b-5p, hsa-miR-377-3p, hsa-miR-6776-5p, hsa-miR-6769a-5p, hsa-miR-4519, hsa-miR-655-5p, hsa-miR-4682, hsa-miR-381-5p, hsa-miR-590-3p, hsa-miR-4774-3p, hsa-miR-2355-5p, hsa-miR-500b-3p, hsa-miR-6887-3p,
hsa-miR-577, hsa-miR-551b-5p, hsa-miR-7162-3p, hsa-miR-3156-3p, hsa-miR-6791-5p, hsa-miR-25-3p, hsa-miR-4287, hsa-miR-5689, hsa-miR-3672, hsa-miR-139-5p, hsa-miR-3612, hsa-miR-4680-5p, hsa-miR-764, hsa-miR-6868-3p, hsa-miR-514a-3p, hsa-miR-5681b, hsa-miR-3117-5p, hsa-miR-6817-3p, hsa-miR-1206, hsa-miR-548aq-3p, hsa-miR-4282, hsa-miR-769-3p, hsa-miR-4646-5p, hsa-miR-6797-5p, hsa-miR-1227-5p,
hsa-miR-548ag, hsa-miR-374c-5p, hsa-miR-548y, hsa-miR-379-5p, hsa-miR-4663, hsa-miR-3913-5p, hsa-miR-545-3p, hsa-miR-4775, hsa-miR-5187-3p, hsa-miR-4307, hsa-miR-3609, hsa-miR-6826-5p, hsa-miR-6888-5p, hsa-miR-200a-3p, hsa-miR-520a-3p, hsa-miR-559, hsa-miR-200b-5p, hsa-miR-5011-5p, hsa-miR-4476, hsa-miR-202-3p, hsa-miR-491-5p, hsa-miR-106a-5p, hsa-miR-4762-5p, hsa-miR-20b-5p, hsa-miR-17-3p,
hsa-miR-18a-3p, hsa-miR-5585-3p, hsa-miR-3140-3p, hsa-miR-6514-3p, hsa-miR-5191, hsa-miR-3151-5p, hsa-miR-5004-3p, hsa-miR-185-5p, hsa-miR-6764-5p, hsa-miR-583, hsa-miR-769-5p, hsa-miR-4295, hsa-miR-4320, hsa-miR-548d-5p, hsa-miR-552-3p, hsa-miR-1292-3p, hsa-miR-544a, hsa-miR-4475, hsa-miR-550a-3-5p, hsa-miR-4501, hsa-miR-149-5p, hsa-miR-6873-5p, hsa-miR-4731-5p, hsa-miR-8089, hsa-miR-4272,
hsa-miR-4267, hsa-miR-2116-3p, hsa-miR-29c-3p, hsa-miR-4494, hsa-miR-6736-3p, hsa-miR-3129-5p, hsa-miR-4803, hsa-miR-96-5p, hsa-miR-3929, hsa-miR-301a-3p, hsa-miR-3169, hsa-miR-375-3p, hsa-miR-15b-3p, hsa-miR-3148, hsa-miR-3664-5p, hsa-miR-503-3p, hsa-miR-6867-5p, hsa-miR-3941, hsa-miR-1263, hsa-miR-4649-3p, hsa-miR-21-5p, hsa-miR-940, hsa-miR-3065-3p, hsa-miR-370-3p, hsa-miR-26a-1-3p,
hsa-miR-4433a-3p, hsa-miR-4284, hsa-miR-526b-3p, hsa-miR-636, hsa-miR-500a-3p, hsa-miR-6073, hsa-miR-937-3p, hsa-miR-4319, hsa-miR-181a-5p, hsa-miR-6773-3p, hsa-miR-4533, hsa-miR-3141, hsa-miR-510-5p, hsa-miR-4645-5p, hsa-miR-30b-3p, hsa-miR-520d-5p, hsa-let-7e-5p, hsa-miR-548f-3p, hsa-miR-576-5p, hsa-miR-502-3p, hsa-miR-32-5p, hsa-miR-4742-3p, hsa-miR-195-5p, hsa-miR-670-3p, hsa-miR-372-3p,
hsa-miR-6731-5p, hsa-miR-3153, hsa-miR-4797-5p, hsa-miR-6771-3p, hsa-miR-580-5p, hsa-miR-3926, hsa-miR-4308, hsa-miR-376b-5p, hsa-miR-4330, hsa-let-7i-5p, hsa-miR-5703, hsa-miR-493-3p, hsa-miR-1228-3p, hsa-miR-1298-3p, hsa-miR-200a-5p, hsa-miR-448, hsa-miR-603, hsa-miR-4728-5p, hsa-miR-6845-5p, hsa-miR-8069, hsa-miR-3187-5p, hsa-miR-4524b-3p, hsa-miR-548f-5p, hsa-miR-670-5p, hsa-miR-376c-5p,
hsa-miR-550a-3p, hsa-miR-141-3p, hsa-miR-6739-5p, hsa-miR-4491, hsa-miR-6788-3p, hsa-miR-3190-5p, hsa-miR-363-5p, hsa-miR-7703, hsa-miR-4452, hsa-miR-548at-5p, hsa-miR-548v, hsa-miR-3689a-3p, hsa-miR-520b-3p, hsa-miR-373-5p, hsa-miR-6766-5p, hsa-miR-548o-5p, hsa-miR-3919, hsa-miR-4999-5p, hsa-miR-6867-3p, hsa-miR-3123, hsa-miR-4646-3p, hsa-miR-1252-3p, hsa-miR-4700-3p, hsa-miR-520d-3p, hsa-miR-329-5p,
hsa-miR-588, hsa-miR-4757-5p, hsa-miR-570-3p, hsa-miR-125b-5p, hsa-miR-4427, hsa-miR-3120-5p, hsa-miR-5001-5p, hsa-miR-6842-3p, hsa-miR-26a-5p, hsa-miR-663b, hsa-miR-6128, hsa-miR-205-5p, hsa-miR-6780a-5p, hsa-miR-6750-3p, hsa-miR-200b-3p, hsa-miR-19a-3p, hsa-miR-548aq-5p, hsa-miR-650, hsa-miR-22-3p, hsa-miR-4302, hsa-miR-4736, hsa-miR-188-3p, hsa-miR-6893-3p, hsa-miR-6829-5p, hsa-miR-4713-5p,
hsa-miR-612, hsa-miR-3192-5p, hsa-miR-6860, hsa-miR-26b-5p, hsa-miR-6890-5p, hsa-miR-5195-3p, hsa-miR-4684-5p, hsa-miR-335-3p, hsa-miR-3118, hsa-miR-3187-3p, hsa-miR-616-5p, hsa-miR-450a-1-3p, hsa-miR-1298-5p, hsa-miR-371a-5p, hsa-miR-365a-3p, hsa-miR-5003-3p, hsa-miR-1915-5p, hsa-miR-340-5p, hsa-miR-2276-3p, hsa-miR-558, hsa-miR-6715b-5p, hsa-miR-6787-3p, hsa-miR-9500, hsa-miR-20a-5p, hsa-miR-4756-5p,
hsa-miR-6833-3p, hsa-miR-1273h-5p, hsa-miR-6506-5p, hsa-miR-5571-5p, hsa-miR-203b-3p, hsa-miR-548aj-5p, hsa-miR-6836-3p, hsa-miR-196a-5p, hsa-miR-30c-2-3p, hsa-miR-3943, hsa-miR-302c-5p, hsa-miR-570-5p, hsa-miR-4795-5p, hsa-miR-3680-3p, hsa-miR-6516-3p, hsa-miR-339-5p, hsa-miR-7160-5p, hsa-miR-4424, hsa-miR-6779-5p, hsa-miR-4659a-3p, hsa-miR-3659, hsa-miR-4758-3p, hsa-miR-6741-5p, hsa-miR-4676-3p, hsa-miR-662,
hsa-miR-302d-3p, hsa-miR-142-5p, hsa-miR-629-3p, hsa-miR-328-3p, hsa-miR-548j-5p, hsa-miR-514b-3p, hsa-miR-30d-3p, hsa-let-7a-5p, hsa-miR-520g-3p, hsa-miR-191-5p, hsa-miR-877-3p, hsa-miR-4487, hsa-miR-4436b-3p, hsa-miR-4423-5p, hsa-miR-33b-5p, hsa-miR-3914, hsa-miR-192-5p, hsa-miR-4719, hsa-miR-513c-5p, hsa-miR-504-3p, hsa-miR-222-5p, hsa-miR-6855-5p, hsa-miR-586, hsa-miR-1267, hsa-miR-365b-3p,
hsa-miR-144-5p, hsa-miR-7106-5p, hsa-miR-6772-3p, hsa-miR-4741, hsa-miR-6788-5p, hsa-miR-4632-5p, hsa-miR-519d-3p, hsa-miR-4749-5p, hsa-miR-6804-3p, hsa-let-7d-5p, hsa-miR-6811-3p, hsa-miR-302e, hsa-miR-6831-5p, hsa-miR-3171, hsa-miR-6883-5p, hsa-miR-7851-3p, hsa-miR-1302, hsa-miR-3978, hsa-miR-1343-3p, hsa-miR-6873-3p, hsa-miR-98-5p, hsa-miR-24-3p, hsa-miR-762, hsa-miR-320a-3p, hsa-miR-138-1-3p,
hsa-miR-4768-3p, hsa-miR-183-5p, hsa-miR-1291, hsa-miR-23b-5p, hsa-miR-508-5p, hsa-miR-3927-3p, hsa-miR-3944-5p, hsa-miR-548ae-5p, hsa-miR-573, hsa-miR-5690, hsa-miR-507, hsa-miR-550a-5p, hsa-miR-1825, hsa-miR-651-3p, hsa-miR-1587, hsa-miR-1299, hsa-miR-7159-3p, hsa-miR-130a-5p, hsa-miR-4514, hsa-miR-939-3p, hsa-miR-6516-5p, hsa-miR-4269, hsa-miR-1260a, hsa-miR-4700-5p, hsa-miR-6756-5p,
hsa-miR-548ba, hsa-miR-96-3p, hsa-miR-29b-3p, hsa-miR-4446-5p, hsa-miR-483-3p, hsa-miR-892c-5p, hsa-miR-2052, hsa-miR-548ae-3p, hsa-miR-5186, hsa-miR-3662, hsa-miR-345-3p, hsa-miR-4516, hsa-miR-450b-3p, hsa-miR-4520-3p, hsa-miR-6795-5p, hsa-miR-515-5p, hsa-miR-4732-3p, hsa-miR-744-5p, hsa-miR-1283, hsa-miR-2116-5p, hsa-miR-3692-3p, hsa-miR-4696, hsa-miR-30c-1-3p, hsa-miR-492, hsa-miR-6814-5p,
hsa-miR-6816-3p, hsa-miR-200c-5p, hsa-miR-4436a, hsa-miR-4306, hsa-miR-3925-3p, hsa-miR-15b-5p, hsa-miR-6513-3p, hsa-miR-4766-5p, hsa-miR-548w, hsa-miR-7106-3p, hsa-miR-4508, hsa-miR-6807-5p, hsa-miR-4703-3p, hsa-miR-3646, hsa-miR-610, hsa-miR-548z, hsa-miR-4446-3p, hsa-miR-655-3p, hsa-miR-23a-5p, hsa-miR-4263, hsa-miR-7114-5p, hsa-miR-4772-3p, hsa-miR-623, hsa-miR-891b, hsa-miR-3690,
hsa-miR-135b-5p, hsa-miR-3689c, hsa-miR-4680-3p, hsa-miR-548h-3p, hsa-miR-548ar-3p, hsa-miR-4710, hsa-miR-578, hsa-miR-335-5p, hsa-miR-6775-3p, hsa-miR-3938, hsa-miR-4649-5p, hsa-miR-30c-5p, hsa-miR-8074, hsa-miR-548t-5p, hsa-miR-192-3p, hsa-miR-548x-5p, hsa-miR-212-3p, hsa-miR-548c-5p, hsa-miR-30a-3p, hsa-miR-425-5p, hsa-miR-4495, hsa-miR-5582-3p, hsa-miR-548s, hsa-miR-1294, hsa-miR-4671-3p,
hsa-miR-548as-3p, hsa-miR-8055, hsa-miR-942-5p, hsa-miR-1281, hsa-miR-361-3p, hsa-miR-3664-3p, hsa-miR-519b-3p, hsa-miR-3529-5p, hsa-miR-181b-5p, hsa-miR-6836-5p, hsa-miR-4531, hsa-miR-6728-5p, hsa-miR-326, hsa-miR-216b-5p, hsa-miR-936, hsa-miR-329-3p, hsa-miR-6752-3p, hsa-miR-33a-5p, hsa-miR-490-3p, hsa-miR-3613-3p, hsa-miR-873-5p, hsa-miR-4472, hsa-miR-4667-3p, hsa-miR-6762-5p, hsa-miR-4675,
hsa-miR-93-3p, hsa-miR-924, hsa-miR-1910-3p, hsa-miR-5708, hsa-miR-379-3p, hsa-miR-548a-5p, hsa-miR-614, hsa-miR-301b-5p, hsa-miR-149-3p, hsa-miR-5701, hsa-miR-6124, hsa-miR-6889-3p, hsa-miR-92a-3p, hsa-miR-1286, hsa-miR-1207-3p, hsa-miR-7155-3p, hsa-miR-6892-5p, hsa-miR-1252-5p, hsa-miR-514b-5p, hsa-miR-1265, hsa-miR-3157-5p, hsa-miR-4733-3p, hsa-miR-409-5p, hsa-miR-519e-5p, hsa-miR-106a-3p,
hsa-miR-4733-5p, hsa-miR-1911-3p, hsa-miR-4496, hsa-miR-93-5p, hsa-miR-181c-3p, hsa-miR-6895-3p, hsa-miR-6717-5p, hsa-miR-1257, hsa-miR-6511a-5p, hsa-miR-6818-3p, hsa-miR-638, hsa-miR-4776-3p, hsa-miR-142-3p, hsa-miR-3152-5p, hsa-miR-744-3p, hsa-miR-548bb-5p, hsa-miR-134-3p, hsa-miR-451b, hsa-miR-4474-3p, hsa-miR-3121-3p, hsa-miR-4638-3p, hsa-miR-496, hsa-miR-374b-5p, hsa-miR-4716-5p, hsa-miR-663a,
hsa-miR-6780b-3p, hsa-miR-4738-3p, hsa-miR-4293, hsa-let-7c-5p, hsa-miR-548as-5p, hsa-miR-4324, hsa-miR-548az-5p, hsa-miR-548ah-5p, hsa-miR-4759, hsa-miR-4780, hsa-miR-2276-5p, hsa-miR-5088-3p, hsa-miR-1913, hsa-miR-1307-3p, hsa-miR-19b-3p, hsa-miR-548i, hsa-miR-6783-3p, hsa-miR-539-5p, hsa-miR-4643, hsa-miR-4668-5p, hsa-miR-4699-3p, hsa-miR-1234-3p, hsa-miR-3192-3p, hsa-miR-5192, hsa-miR-186-3p,
hsa-miR-6843-3p, hsa-miR-16-1-3p, hsa-miR-3606-5p, hsa-miR-6733-5p, hsa-miR-4659a-5p, hsa-miR-512-5p, hsa-miR-302c-3p, hsa-miR-4279, hsa-miR-4789-5p, hsa-miR-513b-5p, hsa-miR-4254, hsa-miR-6790-3p, hsa-miR-3136-3p, hsa-miR-4764-3p, hsa-miR-6086, hsa-miR-29a-3p, hsa-miR-4644, hsa-miR-520a-5p, hsa-miR-8063, hsa-miR-4753-3p, hsa-miR-1908-5p, hsa-miR-4289, hsa-miR-340-3p, hsa-miR-5586-5p, hsa-miR-548e-3p,
hsa-miR-4311, hsa-miR-567, hsa-miR-145-5p, hsa-miR-410-3p, hsa-miR-4698, hsa-miR-1827, hsa-miR-4778-5p, hsa-miR-6847-3p, hsa-miR-548n, hsa-miR-129-5p, hsa-miR-324-3p, hsa-miR-4755-5p, hsa-miR-4537, hsa-miR-5699-5p, hsa-miR-6507-5p, hsa-miR-501-3p, hsa-miR-6729-3p, hsa-miR-6749-3p, hsa-miR-3170, hsa-miR-1226-3p, hsa-miR-671-5p, hsa-miR-1260b, hsa-miR-660-3p, hsa-miR-561-5p, hsa-miR-520h,
hsa-miR-4786-5p, hsa-miR-1915-3p, hsa-miR-6871-5p, hsa-miR-1271-3p, hsa-miR-1537-5p, hsa-miR-4695-3p, hsa-miR-338-3p, hsa-miR-548d-3p, hsa-miR-511-3p, hsa-miR-3117-3p, hsa-miR-6744-3p, hsa-miR-4705, hsa-miR-4665-3p, hsa-miR-627-3p, hsa-miR-6715a-3p, hsa-miR-331-5p, hsa-miR-766-5p, hsa-miR-4718, hsa-miR-6769b-3p, hsa-miR-3160-3p, hsa-miR-3611, hsa-miR-557, hsa-miR-8084, hsa-miR-454-3p, hsa-miR-4470,
hsa-miR-4492, hsa-miR-6861-5p, hsa-miR-3202, hsa-miR-6808-5p, hsa-miR-4447, hsa-miR-6773-5p, hsa-let-7g-5p, hsa-miR-548ap-3p, hsa-miR-3616-5p, hsa-miR-199b-3p, hsa-miR-3189-5p, hsa-miR-8085, hsa-miR-6512-3p, hsa-miR-6730-5p, hsa-miR-550b-3p, hsa-miR-3159, hsa-miR-6735-5p, hsa-miR-3190-3p, hsa-miR-3652, hsa-miR-514a-5p, hsa-miR-6132, hsa-miR-6785-5p, hsa-miR-302a-3p, hsa-miR-532-3p, hsa-miR-153-5p,
hsa-miR-1285-3p, hsa-miR-145-3p, hsa-miR-92b-5p, hsa-miR-5682, hsa-miR-155-5p, hsa-miR-6727-3p, hsa-miR-4662a-5p, hsa-miR-373-3p, hsa-miR-3163, hsa-miR-6721-5p, hsa-miR-6745, hsa-miR-128-2-5p, hsa-miR-331-3p, hsa-miR-548g-5p, hsa-miR-1249-5p, hsa-miR-4765, hsa-miR-3147, hsa-miR-642b-3p, hsa-miR-6778-3p, hsa-miR-4794, hsa-miR-150-5p, hsa-miR-548x-3p, hsa-miR-6869-5p, hsa-miR-4430, hsa-miR-3671,
hsa-miR-891a-3p, hsa-miR-6861-3p, hsa-miR-6509-5p, hsa-miR-6510-3p, hsa-miR-130a-3p, hsa-miR-101-3p, hsa-miR-4673, hsa-miR-4722-3p, hsa-miR-548az-3p, hsa-miR-9-5p, hsa-miR-3921, hsa-miR-935, hsa-miR-4804-3p, hsa-miR-4318, hsa-miR-6844, hsa-miR-4713-3p, hsa-miR-4781-3p, hsa-miR-3689b-3p, hsa-miR-502-5p, hsa-miR-301a-5p, hsa-miR-6787-5p, hsa-miR-661, hsa-miR-6893-5p, hsa-miR-132-3p, hsa-miR-593-3p,
hsa-miR-3666, hsa-miR-421, hsa-miR-4739, hsa-miR-520e-3p, hsa-miR-30b-5p, hsa-miR-642a-3p, hsa-miR-6760-3p, hsa-miR-5591-3p, hsa-miR-6756-3p, hsa-miR-203a-3p, hsa-miR-7110-3p, hsa-miR-6888-3p, hsa-miR-1248, hsa-miR-7113-3p, hsa-miR-506-5p, hsa-miR-6758-3p, hsa-miR-6077, hsa-miR-1200, hsa-miR-3135b, hsa-miR-1287-5p, hsa-miR-30a-5p, hsa-miR-6851-3p, hsa-miR-1225-3p, hsa-miR-665, hsa-miR-618,
hsa-miR-518a-5p, hsa-miR-4500, hsa-miR-6747-3p, hsa-miR-5196-5p, hsa-miR-3125, hsa-miR-4474-5p, hsa-miR-4435, hsa-miR-5189-3p, hsa-miR-4498, hsa-miR-6729-5p, hsa-miR-6879-5p, hsa-miR-3620-5p, hsa-miR-4747-5p, hsa-miR-6824-3p, hsa-miR-4522, hsa-miR-633, hsa-miR-206, hsa-miR-6878-5p, hsa-miR-5193, hsa-miR-211-5p, hsa-miR-6848-3p, hsa-miR-580-3p, hsa-miR-4724-5p, hsa-miR-4764-5p, hsa-miR-6791-3p,
hsa-miR-23b-3p, hsa-miR-7855-5p, hsa-miR-1179, hsa-miR-6757-5p, hsa-miR-766-3p, hsa-miR-124-3p, hsa-miR-204-3p, hsa-miR-369-3p, hsa-miR-219b-3p, hsa-miR-6821-3p, hsa-miR-4502, hsa-miR-5189-5p, hsa-miR-3116, hsa-miR-519a-3p, hsa-miR-622, hsa-miR-7108-5p, hsa-miR-330-3p, hsa-miR-1245a, hsa-miR-6887-5p, hsa-miR-887-5p, hsa-miR-6731-3p, hsa-miR-7109-5p, hsa-miR-6875-3p, hsa-miR-8079, hsa-miR-4482-3p,
hsa-miR-10a-3p, hsa-miR-548aj-3p, hsa-miR-548h-5p, hsa-miR-7107-5p, hsa-miR-3145-5p, hsa-miR-4745-5p, hsa-miR-4252, hsa-miR-8087, hsa-miR-6890-3p, hsa-miR-6134, hsa-miR-4714-5p, hsa-miR-1277-5p, hsa-miR-5590-3p, hsa-miR-4762-3p, hsa-miR-4701-5p, hsa-miR-4481, hsa-miR-106b-5p, hsa-miR-875-5p, hsa-miR-5692b, hsa-miR-128-1-5p, hsa-miR-5787, hsa-miR-8053, hsa-miR-3605-5p, hsa-miR-5693, hsa-miR-411-3p,
hsa-miR-6769b-5p, hsa-miR-4793-3p, hsa-miR-4301, hsa-miR-4755-3p, hsa-miR-4292, hsa-miR-6827-3p, hsa-miR-125b-1-3p, hsa-miR-5699-3p, hsa-miR-4667-5p, hsa-miR-605-5p, hsa-miR-544b, hsa-miR-1250-3p, hsa-miR-26b-3p, hsa-miR-5692c, hsa-miR-431-5p, hsa-miR-30e-3p, hsa-miR-3164, hsa-miR-3183, hsa-miR-302b-3p, hsa-miR-3130-3p, hsa-miR-4485-5p, hsa-miR-4800-5p, hsa-miR-6851-5p, hsa-miR-4268, hsa-miR-4325,
hsa-miR-6845-3p, hsa-miR-3681-5p, hsa-miR-183-3p, hsa-miR-15a-5p, hsa-miR-6508-5p, hsa-miR-215-3p, hsa-miR-552-5p, hsa-miR-7159-5p, hsa-miR-656-3p, hsa-miR-23a-3p, hsa-miR-564, hsa-miR-5089-5p, hsa-miR-186-5p, hsa-miR-455-3p, hsa-miR-4653-5p, hsa-miR-5698, hsa-miR-5000-3p, hsa-miR-4448, hsa-miR-4505, hsa-miR-23c, hsa-miR-6748-5p, hsa-miR-7843-5p, hsa-miR-378a-5p, hsa-miR-7158-3p, hsa-miR-7974,
hsa-miR-3924, hsa-miR-6833-5p, hsa-miR-1247-3p, hsa-miR-4709-5p, hsa-miR-154-5p
